glycerol catabolic process
Escherichia coli K-12, Gene Ontology annotations

The chemical reactions and pathways resulting in the breakdown of glycerol, 1,2,3-propanetriol, a sweet, hygroscopic, viscous liquid, widely distributed in nature as a constituent of many lipids.

Identifier: GO:0019563
Synonyms: glycerol breakdown; glycerol catabolism; glycerol degradation
Parent terms: is a glycerol metabolic process; is a alditol catabolic process
Child terms with annotated genes: anaerobic glycerol catabolic process (3)
Aspect: biological process
Evidence codes: IBA biological aspect of ancestor; IEA electronic annotation; IMP mutant phenotype

Genes annotated directly (2):
- dhaK (dihydroxyacetone kinase subunit K): involved in, IBA; IEA
- glpK (glycerol kinase): acts upstream of or within, IMP PMID:13930693 | involved in, IBA; IEA

Genes annotated directly: involved in, IEA (6):
- dhaL (dihydroxyacetone kinase subunit L)
- glpD (aerobic glycerol 3-phosphate dehydrogenase)
- glpC (anaerobic glycerol-3-phosphate dehydrogenase subunit C)
- glpB (anaerobic glycerol-3-phosphate dehydrogenase subunit B)
- dhaM (dihydroxyacetone kinase subunit M)
- glpA (anaerobic glycerol-3-phosphate dehydrogenase subunit A)

Further genes annotated to more specific terms (3):
- dcuD (putative transporter DcuD)
- gldA (L-1,2-propanediol dehydrogenase/glycerol dehydrogenase)
- hybA (hydrogenase 2)
